COL4A3 (Homo sapiens): relations recorded in MSigDB transcription factor motif sets

COL4A3 has its expression controlled by CEBPA; CEBPB; GATA1; GATA6; LHX3; MYOD1; MYOG; NF1; PBX1; PITX2; RXRB; TCF3; TFAP4.